# glucan metabolic process

Organism: Homo sapiens
Source: Harmonizome dataset GO Biological Process Annotations 2023
Set type: biological process
Association: gene-biological process associations from curated gene annotations
Measurement: association by literature curation

The chemical reactions and pathways involving glucans, polysaccharides consisting only of glucose residues. (Gene Ontology, GO_0044042)

Genes (9):
PPP1R3C UGP2 PRKAG2 GBE1 PYGL G6PC1 PHKG2 GSK3B PYGM

Link: http://amigo.geneontology.org/amigo/term/GO_0044042
